Organism: Homo sapiens
Source: Rat Genome Database disease ontology annotations
Evidence codes: EXP inferred from experiment; IAGP association of genotype and phenotype

Genes annotated directly (1):
- ASB10 (ankyrin repeat and SOCS box containing 10): EXP from CTD; IAGP from ClinVar; IAGP from OMIM; 3 more

Disease: Glaucoma 1, Open Angle, F
Identifier: DOID:9001412
Synonyms: ASB10-RELATED CONDITION; GLC1F
Parent terms: is a primary open angle glaucoma
